# hyperekplexia

Organism: Homo sapiens
Source: Alliance of Genome Resources disease annotations
Evidence codes: IEA electronic annotation

A nervous system disease characterized by an exaggerated startle response to sudden, unexpected auditory or tactile stimuli and hypertonia.

Associated genes (1):
- GLRA1 (glycine receptor alpha 1): implicated via orthology, IEA based on Glra1 (Mmu), glra1 (Dre)

Further genes annotated to more specific terms (7):
ARHGEF9 ATAD1 GAD2 GLRB HSD17B4 SLC6A5 TRAK1

Identifier: DOID:0060695
Synonyms: congenital stiff man syndrome; exagerrated startle reflex; exaggerated startle reaction; hyperekplexias; Kok disease; startle disease
Parent terms: is a central nervous system disease; is a Muscle Rigidity
Child terms with annotated genes: hyperekplexia 1 (1); hyperekplexia 2 (1); hyperekplexia 3 (1); developmental and epileptic encephalopathy 8 (1); hyperekplexia 4 (1); Stiff-Person syndrome (3)
